Organism: Homo sapiens
Source: GenCC gene-disease validity submissions

Genes (1):
- SAMD9 (sterile alpha motif domain containing 9): definitive (autosomal dominant, ClinGen) PMID:27182967 PMID:28346228

Disease: SAMD9-related spectrum and myeloid neoplasm risk
Identifier: MONDO:0100628
